# protein localization to ERGIC

Organism: Gallus gallus
Source: Gene Ontology annotations
Aspect: biological process
Evidence codes: IEA electronic annotation

A process in which a protein is transported to, or maintained in, a location within the endoplasmic reticulum-Golgi intermediate compartment (ERGIC).

Genes annotated directly (1):
- TMED10 (transmembrane p24 trafficking protein 10): involved in, IEA

Identifier: GO:0106272
Parent terms: is a protein localization to Golgi apparatus
